GIT2 (Homo sapiens): relations recorded in MSigDB transcription factor motif sets

GIT2 has its expression controlled by AHR; ELK1; ETS1; ETS2; GABPA; GABPB2; JUN; NRF1; SF1; SPI1; SREBF1; TCF3; YY1.